positive regulation of calcium-mediated signaling
Canis lupus familiaris, Gene Ontology annotations

Any process that activates or increases the frequency, rate or extent of calcium-mediated signaling.

Identifier: GO:0050850
Synonyms: positive regulation of calcium-mediated signalling; up regulation of calcium-mediated signaling; up-regulation of calcium-mediated signaling; upregulation of calcium-mediated signaling
Parent terms: is a regulation of calcium-mediated signaling; is a positive regulation of intracellular signal transduction
Regulates: positively regulates calcium-mediated signaling
Child terms with annotated genes: positive regulation of calcineurin-mediated signaling (9); positive regulation of CAMKK-AMPK signaling cascade (1)
Aspect: biological process
Evidence codes: IBA biological aspect of ancestor; IEA electronic annotation; ISS sequence or structural similarity

Genes annotated directly (3):
- CCL3 (chemokine (C-C motif) ligand 3): involved in, ISS
- PDGFRB (platelet derived growth factor receptor beta): involved in, IEA; ISS
- PRNP (prion protein): involved in, IBA; IEA

Genes annotated directly: involved in, IEA (14):
- HAP1 (huntingtin associated protein 1)
- PDGFRA (platelet derived growth factor receptor alpha)
- NMUR1 (neuromedin U receptor 1)
- GRM5 (glutamate metabotropic receptor 5)
- CDH13 (cadherin 13)
- EDN1 (endothelin 1)
- TREM2 (triggering receptor expressed on myeloid cells 2)
- PTPRC (protein tyrosine phosphatase receptor type C)
- HTT (huntingtin)
- CALCR (calcitonin receptor)
- NEUROD2 (neuronal differentiation 2)
- GPR62 (G protein-coupled receptor 62)
- P2RX4 (purinergic receptor P2X 4)
- IAPP (islet amyloid polypeptide)

Further genes annotated to more specific terms (9):
- C10orf71
- CAMTA1 (calmodulin binding transcription activator 1)
- CHERP (calcium homeostasis endoplasmic reticulum protein)
- CHP2 (calcineurin like EF-hand protein 2)
- CIB1 (calcium and integrin binding 1)
- LMCD1 (LIM and cysteine rich domains 1)
- PTBP1 (polypyrimidine tract binding protein 1)
- SLC9A1 (solute carrier family 9 member A1)
- SPPL3 (signal peptide peptidase like 3)
